Menkes disease
Homo sapiens, Enrichr library Rare Diseases AutoRIF ARCHS4 Predictions

Set type: genes associated with a disease
Resource: https://amp.pharm.mssm.edu/geneshot/

Genes (200):
ACP5, TMT1A, C4A, NACC2, CREG1, ACSM5, EMILIN2, SLCO2B1, BCL2L2, DNAJC5, EPHX1, CRYL1, NAPA, APOE, ORM1, POR, TNIP1, CPB2, C1QC, C2, PAH, UGT2B7, GBA1, ASGR2, PLD3,
A1CF, RXRA, TOM1, SLC15A3, FAM20C, SDS, C4BPA, ABCD1, PLEKHO2, PC, ANGPTL3, H6PD, SLC22A1, ARHGEF11, SLC25A18, TPP1, PDXK, HSD17B6, GM2A, ABHD12, CFB, TPCN1, ARL8A, SQOR, FGA,
KIAA0930, SLC66A2, CLPTM1, AGXT, TGOLN2, APOC4-APOC2, CDC50A, ATRN, VSIG4, NINJ1, PROC, GAS7, C8B, NAGLU, MINK1, HAO1, PSAP, C8A, ATP6V1B2, CD81, OSGIN1, NPL, APLP2, ALDH4A1, NOMO2,
TOLLIP, CTSZ, ALDH2, ITIH4, NUCB1, C3AR1, ENG, PLG, WBP2, ATP6V0D1, FGB, CTSA, ORM2, C3, EPB41L3, IGSF8, APOC1, FGL1, TNS3, SLC2A2, CTSL, CERS2, SERPINA1, F2, ABR,
HPX, SEC16B, SLCO1B1, TF, F9, ARG1, MBL2, RGL1, APOH, LAMP1, HNMT, APOA5, PPP3R1, SELENOP, KNG1, CSF1R, C1QA, OPTN, HPR, IL13RA1, GNS, MTND4P20, IDS, SORT1, NPC2,
HGD, ASAH1, TEF, FCGRT, ITPK1, FTCD, CMKLR1, LGMN, IFNGR2, MAN2B1, MGAT1, CYP27A1, TMEM63B, LAMP2, CLCN7, TMEM127, AOX1, SIGLEC1, CAPG, ILRUN, NR1H3, GRN, TMBIM1, DNAJB2, PXDC1,
SDF4, ITIH1, RAB5C, GJB1, STAB1, ACSL1, CAMTA2, ALAD, CD68, CHMP4B, AFM, AGT, DUSP3, CD14, LDHD, MAT1A, ATP6AP1, ITIH3, GRINA, F11, OGFR, LYNX1, AGPAT3, CYP2C9, SIRPA,
CTSB, AKR1C4, SERPINF2, SAA4, RASSF4, MAOB, NPTN, CAMKK2, PLEKHM2, ARHGEF10L, GAA, ACP2, FTL, HEXB, ATP6V1E1, GLUD1, CD163, AMBP, PRKACA, CD63, SPRYD3, CTSD, IFI30, LILRB4, SQSTM1
